# chondroitin sulfate binding

Organism: Macaca mulatta
Source: Gene Ontology annotations
Aspect: molecular function
Evidence codes: IEA electronic annotation; ISS sequence or structural similarity

Binding to chondroitin sulfate, a glycosaminoglycan made up of two alternating monosaccharides: D-glucuronic acid (GlcA) and N-acetyl-D-galactosamine (GalNAc).

Genes annotated directly (2):
- ADGRE2 (adhesion G protein-coupled receptor E2): enables, IEA; ISS
- DPYSL3 (dihydropyrimidinase like 3): enables, ISS

Genes annotated directly: enables, IEA (5):
RTN4R, PTN, MDK, PTPRS, RTN4RL1

Identifier: GO:0035374
Parent terms: is a glycosaminoglycan binding; is a sulfur compound binding
